ces-2 (Transcription factor ces-2) (part 3 of 4)
Caenorhabditis elegans, TF2DNA, genes with a predicted binding site upstream

Predicted targets, continued:
slcr-46.1 F07F6.7 lgg-2 col-88 C47A4.3 C08E8.5 W04E12.4 zyg-11 C49F5.5 dip-2 C07H4.1 D1044.1 ctsa-4.2 T05E7.1 enu-3.6 F30A10.3 sto-6 abf-5 cyp-25A5 tag-131 sto-2 ZK402.5 flr-1 ugt-53 C03H5.5
spdl-1 pcp-5 aex-4 dhs-15 Y48C3A.20 ZK892.3 ocr-2 sucl-1 rpn-1 intk-1 trak-1 T05C12.4 F55C9.6 sre-27 F30F8.9 F47B7.5 T02G6.6 imp-1 srx-136 magu-4 spex-3 F43G9.8 fbxa-142 C06B8.2 srv-25
T05B4.9 F36H12.17 F25B4.4 gda-1 mapk-15 mpst-7 prde-1 M01B2.8 Y48G10A.1 clec-218 F01G10.10 Y4C6B.3 gadr-3 F14H12.7 dylt-3 C45E5.3 lgc-29 exc-12 F59F5.3 pho-10 F58E6.5 gut-2 W10C4.1 C25F9.15 F07G6.2
K12B6.4 lact-8 lin-44 nhr-44 dph-3 Y69E1A.1 bath-9 F23D12.2 nhr-274 gpa-12 pyk-1 symk-1 C28C12.1 Y43F8B.25 cyp-34A10 rpb-12 Y113G7B.15 mml-1 egg-4 nol-56 kola-2 fbxb-77 C52E2.3 glb-32 fbxb-48
W04C9.6 F57C2.4 mrps-31 C04A11.5 F37A8.5 srh-92 best-25 W03G11.2 C13B9.2 F44E7.9 crp-1 ceeh-1 fzy-1 clec-62 F55A12.2 T08D10.3 Y56A3A.22 C04E6.4 glb-25 Y53G8AL.1 fbxb-116 Y64G10A.2 C47D12.4 F28C1.3 idpa-1
T11F8.1 osm-10 egl-36 C08B6.11 srbc-39 F19B2.6 del-8 ZK673.1 F11C1.7 D1081.12 srab-4 C54C6.4 snt-2 col-92 cyp-33C2 adsl-1 dct-13 ndx-1 dhs-2 F45E1.5 C55C3.8 F32H2.7 K09C6.3 lmtr-3 rabi-1
F11A1.2 Y32B12C.1 M163.6 nhr-18 sri-24 kqt-1 sru-19 clec-57 sru-1 B0524.4 rpl-4 clpf-1 Y116A8C.23 col-159 str-258 R06C7.6 ceh-1 nlp-58 K08D12.3 C13C4.8 C49F5.3 C04C3.6 unc-34 skr-12 sdz-11
rga-4 C37C3.11 his-44 F09C12.8 bath-5 srxa-7 egl-47 nhr-98 bgnt-1.1 F25H2.7 F53F4.18 pezo-1 ZC53.2 srh-207 T28A11.22 K09E3.4 gei-1 Y37E11B.5 srx-125 clec-65 lnkn-1 str-138 Y71A12B.2 F36A4.11 C25D7.16
set-25 T22B3.3 F35G2.3 zip-12 ZK105.3 F16B12.4 F22E5.11 W10C8.4 atp-4 fbxc-35 tag-151 F08B4.3 tbb-2 Y48G1BM.9 fbxa-120 unc-77 slcf-2 vrk-1 srb-8 ZK616.5 nep-15 F14F8.14 fbxa-66 F28F9.2 aqp-12
cyk-3 T07F12.2 Y75B12B.1 ttbk-2.2 Y34B4A.4 arrd-15 gdi-1 flp-5 Y54G11A.14 Y95B8A.4 ttr-15 cisd-1 lsm-1 srbc-42 C44H9.7 C14A4.12 F08G5.3 fbxc-43 chca-1 sdz-26 K09F6.9 F07G6.10 aat-1 Y22D7AL.11 Y50D4A.5
K08C7.4 srw-57 C25E10.11 str-148 ZK616.1 ech-8 tag-325 T05A10.6 cbl-1 dog-1 cyp-34A6 T20D4.4 ttr-56 ins-8 ugt-24 F28H1.5 oma-1 F41D9.2 R07G3.8 fbxa-91 mmaa-1 F34D10.9 C02B8.7 rap-2 ogdh-2
lias-1 K02E7.4 D1022.9 F40G9.9 fbxa-29 F22F4.4 srn-1 col-108 clc-3 cebp-2 T25D3.3 hsp-17 clc-30 C15H7.4 pqn-22 C09B8.3 C32E8.12 wrt-9 pxn-1 exc-1 Y73B6BL.288 clpr-3 col-150 ugt-9 lbp-3
F47B8.13 T19C3.6 Y45F10D.16 tes-1 F56C3.9 C48B4.8 C14A11.6 C49C3.11 C50D2.1 npr-18 copz-1 osm-7 Y45F10C.2 daf-15 21ur-14916 rol-3 Y39G10AR.9 T19C3.4 pipp-4P prhg-1 nish-1 H28G03.3 hrpu-2 abtm-1 E04F6.12
K02F6.3 srt-54 idpp-8 W02D7.12 acbp-6 C11H1.5 C18H2.2 irld-22 F39B2.5 mtl-2 trpl-5 AH9.4 cat-2 Y53C12A.8 glb-29 C07A4.3 gsa-1 R05G6.9 rpl-36A dhc-1 fbxb-34 nlp-63 M163.8 gdh-1 chtb-3
ugt-37 smg-4 ZK666.15 srw-111 srz-44 ZC101.1 rgs-10 clc-1 F13D12.5 nhr-264 glct-3 C56C10.9 Y43F8C.5 npr-20 F49C12.2 hlh-17 gur-5 mtk-1 tif-1A fbxb-55 W07G4.8 str-265 Y61A9LA.4 Y73B3A.7 clec-249
Y105C5A.1273 C02F5.2 C04A11.2 ran-2 phdh-1 C31H1.7 H20E11.2 C56E6.2 nhr-266 dbd-11 mps-2 rnh-2 F54C8.6 fipr-27 F58B4.2 spon-1 tsr-2 stip-1 Y32H12A.9 smr-1 F54A3.6 T05A7.7 str-67 T16H12.9 syf-2
phac-1 lgc-57 fbxb-25 snt-6 M03C11.1 mls-2 srw-132 K07A12.8 mig-6 T05A7.6 clec-265 exc-4 E04F6.4 fubl-4 K06A9.2 F42G4.2 tor-1 F10G8.9 C47E12.12 F12E12.1 nos-3 comt-3 str-204 F25H5.7 ZK858.5
K07H8.7 pals-11 mrrf-1 F27D4.7 clec-55 smcl-1 chc-1 ugt-57 C47E12.10 wdr-23 F55C10.5 nhr-143 K09F6.5 B0244.5 F36H12.10 str-232 F16D3.6 W08F4.5 T08G5.2 Y4C6B.4 pck-3 tyr-4 ZK686.1 Y54F10AM.6 eif-4A3
wht-3 fbxb-72 Y71G12B.2 F41E6.12 acbp-5 cnnm-4 let-805 F57G12.2 Y52B11A.10 dmsr-16 gtnt-32 ZK686.5 mrp-4 Y32F6A.4 mpst-2 tsg-101 dpr-1 svct-1 srm-2 gtr-1 T16A9.5 fbxa-32 gldi-6 arrd-27 sec-24.1
F18A11.5 hpo-35 flp-2 F08F8.6 B0281.4 acaa-2 lips-16 tax-2 srt-3 C49G7.12 Y41C4A.12 gly-5 Y69H2.10 T09D3.3 sdpn-1 oac-29 glna-2 srbc-15 C53A3.3 sru-9 str-19 Y54H5A.2 aly-2 arf-1 mec-10
otpl-3 srh-48 F58B3.4 R03G8.4 dnj-4 Y26G10.1 icmt-1 K09B11.4 21ur-12634 mtr-4 mrpl-24 eri-5 F10C1.8 T04F3.5 soem-1 Y73C8B.1 agt-2 dbd-19 prx-5 F30H5.5 imp-3 C30F8.3 pho-12 clec-266 cylc-2
W07G4.5 mlc-6 T10B5.7 cdh-4 let-92 hop-1 F39G3.4 K08H2.3 srbc-50 smvt-1 Y54F10BM.13 srv-21 srt-69 Y50D4B.2 ZC239.21 pfd-6 ugt-5 ekl-1 nssp-80 T26C12.1 nfyb-1 pde-1 srd-53 ZC84.1 mps-3
F26A3.7 algn-11 ntl-2.1 dct-7 F56C3.10 trf-2 ins-11 srx-31 zmp-1 vet-1 K07E8.6 cdh-10 rde-4 rps-7 acs-15 F33D11.1 Y49F6A.5 phat-6 srw-47 snu-13 C16B8.2 Y57A10C.11 F11C7.2 ins-4 C34C6.2
cpn-2 Y71H2AL.2 aex-5 E04F6.9 Y6E2A.5 fbxb-59 F23C8.12 ckr-1 fbxa-178 clec-131 nhr-219 F55C9.3 C10G8.4 C49C8.1 nekl-2 phip-1 srbc-10 nac-2 hsp-4 rack-1 F54D5.9 ZK858.2 Y57A10A.3 bath-21 Y92H12BM.1
clec-160 R03G8.6 T07D1.5 F26F2.4 fbxb-75 enu-3.1 nab-1 F29C6.1 K07G6.1 pash-1 C01H6.8 dnj-8 F41C6.2 istr-1 btbz-2 21ur-14777 magu-2 hmr-1 F23A7.3 str-198 elpc-4 sra-4 chil-26 B0379.6 nfs-1
Y105C5B.11 F41B5.12 nsph-1.2 nhr-157 del-1 srh-266 ZK809.5 aak-1 F01G12.1 B0034.1 chhy-1 mct-6 F55C9.11 cpg-1 gnrr-7 nhr-46 mals-1 C05C12.4 pept-2 nhr-21 B0554.5 E02D9.1 ugt-42 K08D9.9 H08J11.2
C02F4.5 Y47D3B.3 R06C1.4 E02C12.12 nspg-13 Y9D1A.1 D2062.5 ZK1236.1 Y51H7C.13 clec-59 clec-243 col-60 usp28 farl-11 srw-29 T27F6.7 R09D1.13 F42E8.1 anmt-3 flp-18 acr-3 C13G3.1 F38E1.6 hsp-110 col-45
seld-1 clec-250 H35N09.2 scl-12 str-181 sri-20 abu-2 str-81 H11E01.2 K02E2.8 acc-2 W05H5.1 hat-1 Y54G11A.3 C34F11.5 nhr-271 Y95D11A.1 W02D7.8 sre-50 bath-41 pgp-6 C36C5.15 gly-15 srh-291 lys-8
clec-145 Y57E12AL.1 clc-15 rab-14 T09F3.5 nlp-21 F56C3.3 Y73E7A.1 D1081.4 C31B8.16 his-66 pgp-5 srw-119 sdz-7 snf-5 T16A9.3 srbc-9 sro-1 C33A12.19 21ur-15319 gtnt-36 hlh-6 Y49F6B.6 F40G9.19 ldb-1
clec-204 Y54G2A.16 Y57G11B.6 F28A10.1 skr-20 pho-14 dos-3 T23G5.3 str-123 del-5 ceh-7 immp-2 srb-9 nlp-60 ZK795.3 T04C12.11 str-178 Y54E5A.2 Y54G11A.17 dpy-3 Y59C2A.2 R10E4.6 Y116A8C.467 srh-140 hmg-3
str-37 C44C10.11 pitr-3 F14F7.7 mec-15 F53G12.8 C09G9.1 rpl-30 mig-13 clec-189 F55A12.5 F54D10.9 fbxa-203 F10G2.2 F31D5.6 F55A11.11 ecps-1 C05D9.3 mlt-7 Y54G2A.26 str-140 nlp-33 lron-1 fbxb-117 T05H4.3
K04G2.10 srh-170 T21C9.6 rpb-3 twk-42 str-227 bath-47 F47B10.5 osg-1 alg-1 F42C5.5 K08H2.10 nstp-7 nas-27 srd-64 prp-9 ugt-4 Y81B9A.4 F17C8.7 ced-11 C05C10.7 F56D2.3 fbxa-4 sur-6 bus-18
clec-1 C03C10.7 K11D2.1 C55A1.6 Y18D10A.11 epic-3 nlp-18 ampd-1 R11A8.1 sru-7 kin-31 F26F2.10 cht-1 glo-1 W08E12.4 R11D1.2 D1086.5 trr-1 cest-27 twk-49 rpl-35 zhit-1 bgal-2 cyp-35A1 clec-203
M04D8.8 F39E9.7 glt-5 W06G6.9 C04E6.5 srh-24 nhr-181 sra-35 sul-2 F53C3.6 F28C1.1 F26E4.4 rab-6.2 rpl-36 F47E1.1 H20E11.3 asp-18 nssp-11 T15B7.8 srg-48 aph-1 srlf-18 C18B2.5 F16G10.3 srj-4
Y116F11A.6 Y53F4B.23 dao-4 T13C5.6 clec-32 F18E2.15 acl-6 rab-37 C44B12.3 C01A2.6 F31F4.1 F20B6.6 trt-1 W09C3.3 spgt-1 cutl-3 lev-9 E03H12.4 C37C3.2 hsp-16.20 Y48E1C.1 B0511.6 col-167 Y111B2A.1 srz-20
aff-1 C34B4.3 ptr-3 gst-41 srxa-13 nhr-250 dod-23 K10C3.5 rab-7 nhr-261 M116.1 T05D4.2 ZK593.2 gls-1 F58D12.3 ZK402.1 gtnt-6 nhr-268 Y73F8A.35 snf-11 F14D7.9 Y106G6G.4 C07B5.8 K07D4.6 srh-56
eakr-3 nspa-4 glam-4 K08D8.11 lgc-1 srh-125 kin-6 ZK1307.3 zig-7 T13C5.10 srh-201 srw-13 ZK180.5 rnf-5 manf-1 fog-3 idpp-13 set-3 evl-14 scl-27 gpa-6 W04C9.5 Y39D8A.1 Y71G12B.3 T02G5.3
Y38E10A.22 F17C11.1 fbxb-61 C24D10.2 ugt-40 bli-3 srsx-24 R04A9.3 spe-6 hlh-27 col-145 glc-2 T21C9.13 nyn-1 mig-32 ZK632.4 C08F11.10 clc-33 clx-1 trul-1 Y38F2AR.12 rrc-1 F19B10.6 F35C12.3 moma-1
B0348.1 fbxa-92 arrd-14 cyp-13A8 F35E2.2 elt-4 mnk-1 K02E2.11 F57B1.5 npr-22 T28D6.4 fbxa-137 R05C11.2 srj-54 aqp-8 Y17D7B.3 cert-1 pri-1 C50F4.6 ceh-34 nhr-120 fbxa-62 lip-1 cgt-2 F53A9.7
F49H6.12 pes-1 syg-2 C16A3.5 K06B9.2 nlp-3 E03H4.4 chil-10 trcs-2 K09F6.10 metl-17 ift-81 fipr-8 str-135 srw-137 grl-22 Y19D10A.10 F26F12.4 C09B9.7 dbd-14 cyh-1 C50B6.9 C56E6.4 Y19D2B.1 cuc-1
dct-11 str-27 C34H4.5 F56A4.11 D1054.19 sars-2 metr-1 dpyd-1 srj-27 ugt-15 srx-92 tra-3 grl-2 F22E5.17 C15C7.4 acl-5 vep-1 F41H10.4 C38C3.6 T07D3.3 Y116A8C.465 str-223 Y37B11A.3 pcrg-1 csp-1
ctbp-1 pfn-3 Y51H4A.937 F55G7.5 ZK1236.9 F22E12.3 K10G4.10 Y82E9BL.12 vig-1 tsp-9 srz-61 Y22D7AR.12 math-30 set-24 oac-19 cnt-2 che-10 F20D6.6 dbd-20 klp-16 cysl-1 Y113G7A.16 F01D5.6 hhat-2 tag-344
str-168 Y54E10A.6 R05D7.7 T26C12.2 ucr-1 srbc-5 msrp-7 fahd-1 D1037.1 srsx-40 str-253 dif-1 T16G1.9 uncp-18 mup-2 gtnt-8 T09F5.20 F47C12.6 math-40 F09B12.5 gadr-5 oac-56 ZC434.10 F43C11.8 srw-67
ztf-17 F59H6.2 prdx-6 srsx-25 fhip-1 nol-58 set-20 ubc-16 F55G11.8 nspe-4 F54H5.5 kbp-4 fbxc-18 fbxc-39 ZK643.5 F08F3.8 cwp-1 sec-6 F23C8.13 sra-7 C17E4.2 F26F2.13 Y37H9A.1 cyp-33D1 Y54G9A.9
T17A3.12 xpf-1 Y48G9A.12 F21C3.6 K09F6.4 B0244.10 Y87G2A.16 wip-1 marc-4 trpl-2 F36A2.7 srh-308 sknr-1 toca-2 F48B9.1 clh-6 gtnt-53 srt-48 ceh-85 C54G6.2 fbxa-96 attf-2 flap-1 ZK682.7 Y15E3A.3
F31F7.3 Y40C7B.3 clc-8 clec-43 mtx-1 gon-4 cpin-1 B0416.2 C34D10.1 ipla-4 srt-23 ard-1 H38K22.7 sumv-2 srh-287 Y102A11A.5 citk-2 nspa-1 npp-18 F22B7.9 kin-14 nhr-265 srh-111 dap-3 F56C9.3
C40C9.3 F26G1.10 K10D2.8 W03F8.4 pat-9 Y87G2A.19 ctsa-2 T27C5.10 B0280.11 T07F10.5 insc-1 hpo-39 srbc-13 sup-35 mdmh-35 ergo-1 F32H2.8 cpt-4 srh-22 mdt-15 T09E11.9 K04B12.2 srz-102 haf-3 T23B3.2
C34C12.6 C14E2.4 rbbp-5 ttbk-2.1 rabr-3 F54A3.2 Y6B3B.7 C36B7.8 pfs-2 thoc-5 nte-1 R11F4.1 kgb-1 C44C10.7 Y11D7A.19 M03D4.4 sru-28 dmd-10 igeg-1 nhr-215 F32H5.1 ZK1240.5 nhr-205 smc-4 srd-23
mstr-2 srsx-37 spig-6 C09E7.9 F39C12.1 T26C5.4 T05G5.5 eif-3.D npr-10 C37A2.8 gtnt-57 cit-1.2 tre-3 str-56 hut-1 srj-16 H25P19.1 col-120 C45G9.4 C27H2.2 M163.9 Y116A8C.3 eor-1 clp-1 bec-1
nhr-288 lat-1 F57B1.6 figl-1 K02F6.7 bgnt-1.6 tftc-1 T20F7.5 lars-1 glam-3 srg-58 clec-60 F21A3.2 unc-3 C05B5.5 npp-7 F36A2.12 E03H4.11 mrps-26 snrp-3 T01D3.3 prps-1 lido-7 F10A3.11 col-115
pho-7 pqn-10 mib-1 fbxb-82 C34D1.4 W05F2.4 W09G3.6 Y110A2AL.2 F54D10.4 T03F6.10 cht-5 C24F3.2 hlh-16 denn-4 irld-43 cst-1 his-68 nduv-2 pqn-65 F52D10.2 T21G5.1 fbxa-104 BE10.4 clc-12 lin-39
Y39A1A.2 C12D5.4 twk-29 spp-13 R10H10.7 F46G11.4 emc-5 ugt-23 srz-75 nhr-276 lact-2 sdz-33 T06E6.15 C46A5.4 srw-86 F35E12.10 sqt-2 gyg-2 C44C10.3 vab-19 E01G6.2 mdt-22 Y75B8A.28 T16G1.6 K01A2.12
F56C4.1 F11C1.1 stc-1 B0432.10 F21D5.4 rha-1 srh-72 nhr-260 spp-11 Y65B4A.2 hpo-27 R04D3.3 F26A1.6 math-17 fbxl-1 swah-1 arrd-24 cfim-1 F37C12.10 aps-2 fipr-3 clc-4 C34C6.10 acy-4 T03F7.7
T08G11.2 str-89 tba-7 mag-1 meic-1 col-156 C25G4.3 riok-1 popl-1 srt-61 gtnt-38 tbcd-1 Y61B8A.6 C39B10.3 Y94H6A.2 acer-1 dod-6 otpl-1 Y75B8A.39 W04G5.9 C06B8.7 E01G6.1 F49C5.7 F10E9.12 F59F4.3
F58E2.3 F36H9.8 sft-1 unc-44 bir-1 srw-63 tbh-1 mlt-4 clc-14 F16B12.7 W04B5.6 rnst-2 K10B4.1 zig-8 duox-2 str-55 C06C6.8 dzpr-1 cest-7 nhr-263 cyn-2 chil-25 elk-2 F43C11.5 sss-1
grk-2 ttr-40 sru-26 dop-1 mes-6 C54E10.6 snr-7 klp-12 nhr-182 Y49E10.10 Y51A2B.4 Y110A2AR.1 Y25C1A.6 H13N06.2 exos-2 Y81B9A.2 ret-1 T23B5.3 F48G7.9 H32K16.2 sre-54 lact-4 F59B10.6 T19C4.24 pacl-1
neg-1 col-10 kin-34 kel-20 C03B1.5 fbxa-27 bar-1 F08H9.2 K04F10.7 F22D6.9 nmur-2 C03G5.14 nhr-87 hpx-2 srt-25 pcf-11 exo-1 nhr-198 pqn-54 T03F6.9 F32D8.14 F38B6.6 Y35H6.3 cyp-14A3 clec-78
clec-127 cest-31 Y23H5B.7 fbxb-88 alh-11 sri-33 tbc-8 rhi-1 vps-22 nsph-3.1 E02H9.7 pas-1 cex-2 F57G4.10 M01G12.10 Y45F10B.13 wht-1 dsl-4 F39E9.1 nra-3 sru-23 ogdh-1 C24A3.9 chil-14 slc-17.2
Y116A8C.20 gcy-9 cutl-10 cest-34 C15C8.8 zipt-1 D2030.12 C03C11.1 H12I13.6 ZK177.2 fbxb-95 rnf-145 col-47 T01D1.4 D1086.6 col-177 ifb-1 R04F11.3 K08B12.3 C44B9.2 nhr-122 Y71H2AM.1 ndus-8 C35E7.7 ocr-3
taf-12 pck-1 F35E2.1 utp-20 Y54G2A.41 nhr-134 C54F6.16 Y60A3A.19 drp-1 Y22D7AL.12 gst-29 Y40C7B.1 R03H10.1 Y38H6C.18 C17F4.7 Y39F10C.1 srd-45 ZK688.4 T20D4.8 srxa-11 rabn-5 mrps-27 fat-7 btb-12 K05F1.1
sams-3 pdhk-2 T28A11.18 R13H4.2 php-3 dab-1 B0563.9 twk-5 nssp-29 T22C1.12 set-32 C08H9.16 W04D2.4 W06G6.15 bus-17 cyp-34A2 dmsr-4 AC8.10 srlf-17 C01G10.7 mtm-6 ift-20 gas-1 ZC239.3 srh-120
srh-36 K02E7.7 rad-50 Y116A8C.1 K11D12.6 nsun-1 slc-25A51 F16B12.5 F48A11.2 did-2 clec-216 frm-2 clec-42 spp-5 C11G6.2 Y50C1A.2 col-116 twk-23 ttr-42 orc-2 cyp-35A3 spe-45 sas-5 F31E3.12 B0563.7
srd-5 Y106G6G.2 bath-30 gtf-2E1 mab-3 srh-212 T04A8.8 col-64 mrpl-58 F14B8.5 hda-10 Y38H8A.7 rpl-42 srh-115 pgal-1 sra-24 K05B2.4 ima-2 Y57G11C.1131 snb-5 T27A1.1 fzr-1 numr-1 F59B2.8 ZK546.3
lys-5 sre-13 Y71G12B.32 F56F11.4 srh-278 ZC374.2 F35C11.4 lido-5 ttll-5 pzls-1 ears-2 acbp-4 C23F12.4 dmsr-1 sdz-34 F42A6.5 Y82E9BR.22 Y48G1C.6 slc-36.5 rpn-6.1 his-70 F21E9.2 Y52D5A.2 M03C11.9 F19C7.6
R08E5.1 C54G7.1 F38B6.7 W08F4.12 Y73B6BL.31 srx-77 ZK418.10 rme-4 txt-5 col-168 nhr-163 C16E9.2 arr-1 sulp-4 srw-16 rpb-6 srw-30 srg-53 ugt-1 tre-1 abu-5 Y7A5A.6 B0546.4 Y48A6C.8 C44H9.5
sss-2 str-144 ref-2 jip-1 csq-1 Y57A10B.7 ttr-58 C05C8.1 spig-15 F33A8.4 lido-16 Y55B1BL.1 lact-6 col-186 Y106G6D.6 F53A2.9 R07A4.3 cogc-3 F54B8.4 prdx-2 F55G11.10 igeg-2 C16D9.3 asm-1 clec-95
dhs-14 ints-1 sri-14 hrg-9 T07G12.8 dib-1 C50F2.7 oig-3 F28H6.7 M05B5.3 Y50F7A.2 W03A5.2 W06E11.1 dhhc-1 F54E2.1 F15H10.12 Y105C5B.1413 C31A11.13 str-101 F44G4.1 F53B3.3 F26C11.4 C29E4.14 cyl-1 kin-20
C05D9.9 tag-52 bath-31 sepa-1 T08B6.9 Y54E2A.4 F01F1.14 hsp-75 B0035.13 slc-36.3 fipr-25 ZC373.2 tag-297 Y54E2A.8 T02B11.4 chil-4 gbb-1 daf-19 ccf-1 swd-2.2 try-5 lat-2 egli-1 hrpl-1 C34E10.10
pgp-3 dhs-9 ZC449.4 T03G11.10 zip-7 F53C3.8 col-94 W01B6.4 T07E3.3 R07C12.3 rif-1.2 sid-2 srb-5 sur-7 srz-60 EEED8.12 snx-6 F36A2.2 gly-4 apb-3 ser-2 Y39B6A.69 tsp-20 tpra-1 ccg-1
chil-24 C49D10.7 C07A4.2 msp-74 acs-4 Y53C12A.6 sri-73 Y92H12A.2 fbxa-90 C08F1.10 C52A11.5 T04A8.18 B0554.2 Y54E10BL.3 T20B12.3 ZK262.20 pycr-1 lgc-25 T07D3.4 K03B8.8 srj-11 lpin-1 lsd-1 F44A2.3 nssp-45
rpc-11 cdd-1 C10G11.6 T24E12.12 noah-2 Y17G7B.17 F41F3.8 math-23 srab-18 F56D1.1 F23F1.5 ctg-1 F38H4.6 mrpl-18 C34F11.2 vem-1 F16G10.13 R10E8.3 F57E7.4 clec-186 nlp-57 Y27F2A.11 srh-169 ehn-3 F08G2.4
F53H2.3 H37A05.2 C05B5.16 ugt-28 dpy-23 imp-2 F37C4.4 pqn-27 T20D4.9 K11H12.5 mdf-1 nhx-4 T27E7.1 srh-2 R10D12.13 nca-2 D2063.1 lhfp-4 T22H2.4 C31G12.4 math-3 T04B8.5 T23G5.2 C15A11.2 Y106G6G.1
ins-22 fbxa-200 jmjc-1 swan-1 lim-8 fbxa-21 F46B3.9 oct-1 ZC190.4 mbd-2 nhr-75 gcy-29 C11D2.3 T08G5.15 F59F5.5 F07D3.3 hst-2 gnrr-6 tmem-184 Y71F9AR.4 scl-21 ZK856.14 srw-69 C14C6.2 srbc-43
C25F9.12 Y43H11AL.1 natc-2 Y49F6C.7 nex-1 ZC250.5 lgc-26 acd-1 C33A12.3 R07B1.7 pes-8 chil-22 acs-1 W06D11.3 irld-31 gbas-1 srbc-67 nhr-272 F53E10.5 smo-1 T07D3.6 rpl-14 F14F7.5 C31B8.9 K12D12.5
slc-25A18.1 cutl-4 F07H5.13 F54F12.2 dnj-10 Y55B1AL.1 fars-1 H12I13.1 str-122 ppm-1.D fbxc-21 Y65B4A.7 T05E12.6 T07F12.1 tpi-1 cror-2 Y4C6A.1 Y17G9B.5 Y67H2A.10 T26H5.4 rbf-1 fbxb-13 srx-115 acdh-7 sri-16
gst-28 nhr-23 C25B8.8 F40F12.3 ZK1240.2 Y19D10A.1 F59A6.10 Y38F1A.8 fbxa-150 ttr-38 cal-3 npr-32 vab-9 B0416.11 B0361.4 unc-103 R11A5.3 idpp-10 nhr-65 ZC239.13 unc-132 efsc-1 mltn-12 C48B6.4 Y13C8A.1
R02F2.6 ari-1.3 cmt-1 lsy-13 Y43F11A.4 ZK355.2 ttr-20 algn-14 dmd-5 T02G5.14 pgp-8 W09D6.1 prel-3 Y39A1A.3 rpl-9 F37H8.2 nlp-51 H05L14.1 F35E8.4 pqn-39 Y43F8B.17 C17B7.9 srx-3 Y22D7AL.15 acr-23
gid-8 srx-26 mkk-4 bbs-1 Y19D10B.1 qui-1 F27B3.7 clec-53 srr-2 M79.2 F40A3.2 cct-5 C30F2.2 Y38E10A.17 W04H10.1 F47B10.6 W03C9.5 grl-29 cyp-13A10 F19B2.7 C31E10.1 rei-1 cutl-11 F54F7.10 C03C10.9
ads-1 ced-3 F21A9.2 srg-39 F57B9.8 bltp-2 sas-6 F58D2.5 F31E3.6 T07H6.4 cpna-5 str-118 F40F8.12 sre-30 twk-43 ZC53.1 cutl-24 srh-80 F07E5.5 gtnt-39 clec-164 mtrf-1L vep-2 sph-1 srt-26
T10C6.7 T27E4.5 C56G7.2 F36H2.5 Y46G5A.23 grl-26 F32D8.7 nssp-59 Y54G2A.32 F01E11.17 C43E11.9 atf-8 Y19D10A.8 prp-18 cpt-1 srw-129 rnr-1 M02G9.4 drd-50 ctsa-3.2 sra-30 srsx-15 F53B2.5 amt-4 lido-10
amx-3 ttll-4 K07A3.3 mam-2 nrfl-1 nra-4 F58E6.6 F47C12.1 C08B6.6 srh-16 gpcp-1 frl-1 Y76B12C.6 his-72 fmo-3 C54D10.4 rfc-1 pnk-1 rdl-1 hif-1 delm-1 srh-187 C35D10.17 ZK742.4 dhgd-1
fbxa-103 EGAP2.2 cest-17 E02C12.8 tpst-1 pcyt-2.2 hot-3 ZK856.5 Y102A5C.4 blos-7 Y22D7AR.7 F55A12.6 Y71H2AM.6 icl-1 mdt-28 K11D2.4 bug-1 srz-66 C50E10.2 ZK792.5 F53F4.2 F14F9.2 heri-1 fbxa-64 Y37E11AL.9
R05F9.7 W06D4.3 srh-123 C14B1.2 lpr-3 rde-3 ZK177.1 F56H6.2 bgnt-1.5 W01C9.2 F40F4.7 polq-1 F48A11.4 srg-7 T26C12.3 ccm-2 srg-40 cpna-4 Y73F8A.33 luc-7L3 degt-1 srj-18 B0250.7 C18D4.3 ZC373.3
F22B3.7 taap-1 Y55B1BR.6 srt-15 Y59E9AR.9 Y39B6A.3 cbn-1 timm-17B.2 F25G6.9 nssp-89 Y59E9AL.36 C01A2.9 C14A4.13 ubc-12 R11.4 H06I04.6 Y45G12C.1 Y55F3AM.13 lips-15 lys-3 Y105E8A.29 fut-5 Y67D2.2 knl-2 spd-2
flp-23 Y41C4A.17 F32H2.6 sra-20 nhx-3 sre-31 K02E10.7 C26B2.8 Y51B9A.5 nhr-104 Y72A10A.1 AH10.2 Y49F6C.2 srbc-76 T03F7.5 C49C3.20 jud-4 C18E9.7 ZK418.5 nas-4 abu-7 clec-256 fbxb-36 C39E9.12 C56G2.4
prmt-5 hrde-4 par-5 col-111 btbd-10 C35A11.4 tbx-37 F59B8.1 linc-114 F36H5.8 vha-1 madd-4 F53F4.1 C17F3.1 C10G8.3 smf-3 C25A6.1 F44E5.3 T10E9.6 mtcu-1 C16C10.9 C10C6.13 idpp-3 srx-8 daf-36
cat-6 sru-38 slc-17.4 srsx-21 srh-252 C27B7.7 T25B6.1 rnp-8 Y37D8A.19 npr-8 H23N18.6 nol-16 ntp-1 nhr-188 K03H1.13 smf-1 C48B4.9 F22B7.3 K09F6.7 mina-1 arrd-12 EEED8.15 acdh-8 gpx-6 R09H10.7
F21F12.1 nhr-253 clec-35 hmg-4 ZK546.5 R12E2.6 lhpp-1 idpa-3 Y6D1A.1 str-92 clec-212 ttr-17 glb-2 arl-13 srt-52 sra-27 srbc-81 ife-4 cyp-33C3 clpr-1 F55G7.4 pgap-2 fbl-1 fah-1 srw-108
srh-59 fat-2 srw-3 Y4C6A.4 cdc-48.1 C08B6.2 C36C5.4 fbxa-67 serp-1.2 inos-1 srh-171 abhd-12 K08E4.3 lev-8 F43G6.10 F52H2.15 T26E3.10 F13A7.11 nhr-4 ifc-1 K11E8.7 cah-5 F17C11.11 H09G03.1 ced-13
C53C11.1 T20H9.6 Y39F10A.3 nssp-4 spe-9 R08A2.1 C01G8.1 gsr-1 clec-247 col-131 C55A6.10 pod-2 C54C6.7 sri-5 clec-113 W03B1.5 mrpl-16 F28F5.4 nuc-1 srdh-1 F46B3.14 C06E1.11 W04A8.5 ZK637.14 tdc-1
K08D10.13 irld-44 R02E4.2 rnt-1 famh-161 M03F4.4 F13H10.1 C17B7.14 clec-105 F56B3.9 C54D10.5 T22F7.3 W09G12.7 mnp-1 mig-2 cyp-13A3 srz-104 adss-1 cpt-3 pigc-1 tbc-20 egrh-3 hpo-30 slo-2 F59B1.6
C50B6.7 nkat-1 hst-3.1 D1065.3 srt-1 ctns-1 ssp-16 rec-1 exoc-7 anr-11 Y38H6C.15 plc-4 srw-87 nhr-124 bath-26 C04A11.1 C54C8.12 C09G4.4 nkat-3 F44E7.3 F22F1.2 srw-79 ttr-32 D2096.5 pqn-78
lst-4 srxa-19 tmc-2 nspd-3 B0334.13 flcn-1 F58F12.1 mat-1 nssp-64 C33G3.4 asp-15 EEED8.14 srbc-21 C09H10.9 dbd-4 prp-3 T22C1.11 cand-1 try-15 R11E3.2 clec-77 fbxb-28 Y116A8C.25 let-607 T26A8.4
arrd-28 C14C6.5 act-5 acds-10 tig-3 C08F8.13 F25B3.4 Y17G7B.12 ZC15.10 fat-6 R10D12.15 R166.3 pdf-2 C47E12.2 F29C12.6 F16G10.9 C17C3.11 cyc-2.2 srg-21 srx-80 R05D8.11 C49A1.10 C06H2.7 mlc-4 ptr-20
Y37D8A.25 ceh-39 Y7A5A.2 K08C9.10 cest-35.2 B0495.7 catp-4 str-163 rab-21 F44A6.4 mom-1 sru-12 fbxc-33 C50F2.5 T24H10.1 nhr-111 clc-24 eco-1 fbxc-19 lem-4 mef-2 Y41G9A.5 spt-16 F46F11.8 rps-24
C01G10.1 F47B8.14 alh-10 fis-2 act-1 Y69A2AR.16 hlh-12 M01H9.4 B0041.8 F13G3.12 M153.3 Y65B4A.4 rga-6 srlf-30 lipl-4 F52C6.2 miro-1 fubl-3 Y40H7A.9 F47B7.3 T28A11.17 W06G6.10 faxc-2 cutl-21 M04B2.7
gst-38 T02G5.15 str-25 top-2 Y106G6H.8 col-149 T24H10.5 prx-2 K11G9.5 Y37H2A.7 scl-5 srh-300 ddx-27 ave-1 aat-9 F36H12.4 F55D12.1 Y58A7A.2 eif-3.C F35A5.5 K08E4.7 ndub-5 cylc-1 dnj-26 dnj-2
lgc-13 mppb-1 F47G4.4 mei-2 T13C2.7 fbxb-67 Y47D3A.32 pmt-2 alg-2 EGAP9.4 F47D2.11 ZK546.19 asp-13 T02H6.4 gid-1 kxd-1 srbc-19 C01G12.13 srm-6 npr-38 clec-178 rbm-12 B0205.5 T22F7.1 C49G9.2
kin-15 Y43F4B.10 rotr-1 C50H2.5 asb-1 F14D2.14 qns-1 scpl-4 shc-3 F53C3.1 Y47D7A.2 scp-1 R05H5.7 ZK1127.5 mel-28 R09B5.11 M28.10 F12A10.1 Y75B8A.37 ugt-45 poml-1 egrh-1 F47E1.4 F22B7.1 F38B6.3
C05D12.2 E02H9.6 C26C6.4 rde-8 D2005.6 M01E5.4 F18A1.7 srd-20 tps-1 Y60A3A.21 F14D7.3 M05B5.1 Y71A12B.12 R13A5.15 nmrk-1 srh-149 R08E3.3 fipr-28 mrpl-13 ZC190.5 cept-1 F10C2.5 Y71A12B.24 ceh-100 F19G12.2
mdt-10 T08H10.3 srd-3 ceh-13 abts-3 K12C11.7 stha-3 F11D11.21 gtap-2 tmed-10 srj-8 pals-15 aps-3 unc-31 ego-2 ZK1053.6 T25B2.1 Y57G11C.36 T06F4.3 snt-3 ZK121.2 T10D4.7 nhr-5 eol-1 Y69H2.9
Y53H1A.7 C17B7.12 uev-3 Y55F3AM.9 smc-5 Y34D9A.8 osm-6 F20D6.10 C46H11.7 clec-75 R13D11.3 Y54F10BM.20 C34F11.8 C14H10.2 ZK813.6 Y106G6D.4 grl-23 F41C3.1 F17H10.2 cysl-4 nstp-5 fbxb-103 C35C5.8 cpg-8 Y37H9A.5
blos-1 mboa-2 Y71A12B.3 dsl-6 C52E2.4 srh-231 gad-1 his-47 srbc-77 mthf-1 K01A2.9 C02B4.3 tsp-18 crb-3 F14H3.3 his-69 T03D8.6 R02D5.3 srw-122 ZC477.10 T26C11.3 C07D10.6 Y47D7A.9 R11G1.7 msra-1
Y43F8B.15 C27F2.7 decr-1.3 W04A8.1 srbc-51 C49C8.6 T27F6.1 tag-296 ugt-47 R07E5.4 hog-1 ule-2 B0507.7 nas-2 str-205 W04H10.6 aex-2 T05A8.1 umps-1 F58E6.8 F11D11.4 rgba-1 marc-3 chtb-1 tbcb-1
srt-41 kin-9 nhr-99 T20F10.5 srg-61 flp-8 met-2 rfc-4 T07G12.2 timm-23 nspf-3 best-4 lips-13 F44B9.9 cpsf-4 srw-55 ssp-19 srd-43 nhr-126 F35E12.2 srh-118 21ur-13395 T21E8.6 pqn-71 supr-1
F09E5.3 tyms-1 ZK180.6 F37B12.1 cdk-11.1 grl-7 gsp-2 T03E6.2 R02D5.10 clec-38 srv-6 D1081.11 srw-10 F15G9.1 R13H9.6 B0244.6 srh-11 Y69A2AR.25 npr-4 T22B11.3 haf-7 srw-124 T02G6.11 W06G6.11 C09E7.7
C15H9.3 clec-93 C01G10.17 xrep-4 wht-2 dct-1 pros-1 T14G8.4 mam-8 C39D10.8 C37C3.9 srh-286 str-120 arrd-11 Y54G11A.7 tofu-4 exp-1 cgp-1 ttr-55 cdl-1 T06G6.3 Y57A10A.8 unc-61 Y50E8A.10 usp-4
dhhc-8 ZK632.11 C46C2.5 plrg-1 T12C9.7 F36G3.3 srw-14 sodh-2 oac-46 let-383 lim-4 F54C9.9 W06D11.2 lec-7 F49C5.11 odr-7 irld-66 Y62H9A.11 srh-247 F30A10.14 duxl-1 malt-1 srh-30 sto-5 F58H1.5
Y53G8B.3 srx-128 Y51H7C.10 F59B1.4 fshr-1 C07C7.1 srj-44 sqt-3 ubr-5 srd-60 T09A12.1 grl-1 pugs-2 C40A11.4 cox-6B kin-16 W08F4.13 Y81B9A.3 F37A4.2 Y53C10A.15 R31.2 srx-55 F54F7.8 fbxb-40 C35A5.10
B0035.18 arrd-1 dhs-26 F55A3.2 adt-3 nhr-262 cct-4 F21F3.2 C05C9.1 tam-1 C16D9.9 fncm-1 trpp-1 C17H12.2 sri-31 F55G11.7 nhr-221 nhr-270 srw-73 magu-3 gldc-1 wshc-4 lin-7 ril-2 srh-148
melo-2 C53A5.13 rps-11 glna-1 iff-2 F40G12.5 F21C3.7 T19A5.3 R09A8.2 ugt-8 M03B6.1 mec-17 lin-15B hpo-7 col-132 let-526 C50B8.4 srz-96 C09B7.2 fer-1 Y92H12A.5 K10D11.4 B0205.1 Y54F10AR.1 plk-2
F54F2.7 F46F2.4 F02E9.1 C41G7.8 F02A9.1 F36D1.14 szy-20 F52D2.12 irld-45 F48C1.3 srx-54 mpst-6 rsf-1 madf-4 F38G1.3 eng-1 F32D8.4 F53F4.11 skr-1 F09F7.6 pld-1 C41D11.10 ipla-3 F36F2.7 fbxb-44
F56H11.2 akir-1 dnj-12 str-79 cwp-2 T21E8.4 aex-6 C01G6.2 erh-1 pgph-2 K12H6.5 W03F11.4 D1022.4 F57C12.2 sra-12 scc-3 nhr-34 irld-61 F54H12.8 srh-210 F09E10.1 str-245 Y54G11A.4 nspb-11 spp-16
W03C9.6 K05C4.3 K02D10.3 lipl-6 Y59A8B.24 sax-7 srsx-5 hcf-1 C40H5.7 cup-16 daf-1 T28D9.4 vsra-1 taf-13 nlp-22 T28C12.2 Y69A2AR.1 T22F3.12 T10B11.5 M02D8.7 T22B2.2 F33H2.2 vps-8 vdac-1 C11E4.7
pals-7 cyn-1 cpf-1 F09E10.7 lips-8 nlp-2 mfsd-12 M01A12.4 F36G9.13 C44H9.6 W01B11.6 clec-213 C06B3.16 R10E11.6 wbp-4 C49G7.1 hmg-20 mtcl-1 set-27 C17E7.9 srv-3 cutc-1 cfh-1 ZK1127.3 F42A9.6
coq-3 srh-211 col-81 pho-11 dmsr-10 nas-5 klp-20 gtnt-16 aman-3 C23F12.3 W03G1.5 ttm-2 M01A8.1 inx-15 fbxa-94 calf-1 srh-89 W08E3.4 srx-10 hpo-33 nhr-79 frpr-21 agmo-1 sago-1 fbxb-35
cnc-10 ZK1240.8 C04E12.4 ptr-1 F13C5.3 Y43F8C.13 nspb-1 col-184 sru-18 noa-1 xbx-1 riok-3 fkh-7 dcs-1 rplp-2.1 T22C8.1 hlh-19 B0554.1 siah-1 C50F7.5 Y119C1B.12 Y22D7AL.6 fipr-29 btb-9 nob-1
ttr-36 F19B10.5 F54E2.2 prmt-6 slr-2 K05B2.2 M199.9 oac-17 K07G5.5 C49F5.8 oga-1 ulp-1 Y6G8.9 pqn-76 nhr-281 egl-3 srw-83 srz-79 gtnt-3 gro-1 F44E5.2 nssp-41 srab-14 F13B12.6 nssp-22
mec-19 cutl-17 slfl-4 F09G8.10 fbxa-171 str-156 ZK1320.11 T16G1.7 clec-3 T24E12.13 T24E12.11 C44B12.6 tag-209 gtnt-13 lin-33 idh-2 eyg-1 nhr-146 Y48G8AL.7 top-1 T12G3.2 cst-2 F20E11.7 clec-209 ifbp-1
glt-6 gnrr-2 haf-8 idpp-12 glb-5 C01B4.7 srbc-75 F16B4.3 col-180 srt-17 oaz-1 poml-2 odr-4 str-20 H14A12.5 C50A2.3 K02E10.4 T25F10.4 Y57E12B.1 C45G3.4 him-4 ZC518.4 srh-4 nos-2 ces-2
dmsr-11 C49A9.9 K04A8.2 myrf-2 T05D4.5 K09D9.11 F38B6.8 tyr-2 Y54E2A.7 C06A1.7 him-10 asp-4 clec-56 C30G4.7 C56E6.7 apt-9 Y17G9B.4 F40F9.3 C46F11.4 ugt-22 F33G12.3 abhd-14 epg-9 C01B10.7 fbxa-75
T26H5.9 sgk-1 fbxa-11 rpa-2 pud-3 sma-9 nssp-17 ZK218.5 H12I13.5 rol-8 nas-18 clec-263 srx-98 Y73F8A.20 hpo-28 clec-58 smcr-8 F38E1.11 fbxa-20 R11A5.6 srbc-71 F19B10.3 C01G5.4 C29H12.2 F11C7.7
srt-33 his-71 dapk-1 oac-49 fbxa-161 K07D4.5 C33G8.13 Y53F4B.62 hpo-37 edc-4 Y47D9A.5 faah-5 F08F8.10 T06H11.2 C03G6.17 F53F1.3 R148.3 polg-1 F36H12.16 F48G7.4 F55F10.3 str-136 chil-18 T12B3.2 K07A1.1
Y57G11C.8 F33H12.1 C01G10.6 cyn-16 str-183 K02F3.2 thk-1 adr-1 best-22 gld-1 rom-3 plpp-1.3 F33D11.10 bpl-1 ndk-1 Y47G6A.32 spe-47 aatf-1 slx-1 Y66D12A.6 sor-1 ddx-23 F53F4.12 C27A7.3 fnip-2
rcq-5 W03G11.4 npp-21 C18G1.9 C36B7.1 F19G12.11 F14F7.4 pbs-4 F26H11.8 snap-29 kat-1 F32H2.11 glct-4 fbxc-48 csn-2 pid-2 str-82 F02C12.2 mrps-33 C01F1.5 K07D4.4 sul-3 srw-145 Y38H8A.2 C17G1.2
lst-5 ZK1098.6 eif-2Balpha C23G10.5 sql-1 fpn-1.2 Y43F8B.24 C01C10.2 Y26G10.4 C47D12.5 T09F5.2 R10H1.1 F28A10.4 F41G3.19 sart-3 nkcc-1 ZK643.2 sra-14 kin-4 gnrr-4 C47E8.3 acp-1 B0025.4 immt-2 npax-4
